Organism: Mus musculus
Source: miEAA, miRTarBase mature

microRNAs (21):
- mmu-miR-3082-5p
- mmu-miR-665-3p
- mmu-miR-709
- mmu-miR-3089-5p
- mmu-miR-5135
- mmu-miR-759
- mmu-miR-339-5p
- mmu-miR-139-5p
- mmu-miR-10b-5p
- mmu-miR-26a-5p
- mmu-let-7b-5p
- mmu-miR-804
- mmu-miR-876-5p
- mmu-miR-298-5p
- mmu-miR-1199-5p
- mmu-miR-10a-5p
- mmu-miR-706
- mmu-miR-1192
- mmu-miR-495-3p
- mmu-miR-1195
- mmu-miR-363-5p

microRNA set: Knop1
